# PMC1622797__F5

Organism: Homo sapiens
Source: Harmonizome dataset PFOCR Pathway Figure Associations 2023
Set type: pathway

Proposed molecular model of dietary omega-3 fatty acid interference with IL-1 signaling pathways leading to COX-2 induction in EC (Pathway Figure Optical Character Recognition, )

Genes (9):
TRAF3, TRAF6, GP9, TRAF5, TRAF1, TAB2, TRAF4, TRAF2, TOLLIP

Study: PMC1622797
Link: https://pfocr.wikipathways.org/figures/PMC1622797__F5.html
